rno-miR-20a-5p
Rattus norvegicus, miRDB v6.0

Method: targets predicted by MirTarget, scored from 50 to 100; a score above 80 is most likely real

Predicted targets, score 80 to 90 (138):
Actbl2, Adcy7, Afg1l, Agfg2, Ahnak, Akap13, Ankib1, Ankrd17, Arhgap1, Arhgap35, Arhgef18, Arid4b, Atad2, Bmpr2, Cald1, Camk4, Cc2d1a, Celsr2, Cep120, Cmtr2, Cnot6l, Cnot7, Coil, Cpne4, Crot,
Cryz, Cyp4a2, Cyp4a3, Dcaf8, Drd1, Dusp2, Efcab14, Egln3, Erlec1, Etv1, Fam117b, Fat2, Fem1c, Fibin, Foxj3, Frs2, Gigyf1, Golph3l, Gpr6, Gramd1a, Gucy1b1, Gxylt1, Has2, Hs3st5, Isoc1,
Jpt1, Kif5a, Klf9, Kpna2, Lactb2, Lzic, Map3k12, Map3k2, Mapre3, Mcm3, Mink1, Mmp24, Mospd2, Mtf1, Mylip, Naa30, Ndel1, Nfat5, Npat, Nr2c2, Nr4a3, Ntng1, Oas1e, Ocrl, Osbpl5,
Osr1, Oxr1, P2rx4, Pbx3, Pcsk5, Pde3b, Pdgfra, Pgm2l1, Phaf1, Pkia, Polr3g, Ppp1r21, Prorsd1, Psd, Ptpn21, Rab33b, Rab5b, Rap2c, Raph1, Rb1cc1, Rbl2, Retreg2, Rgma, Rhoc, Rock2,
Sall1, Sar1b, Scamp2, Scn1a, Sds, Sema4b, Septin2, Sh3bp2, Sike1, Slc22a23, Snx10, Socs6, Sox4, Spns2, Ssh2, St6galnac3, Stk11, Styx, Taok2, Tiam1, Tle4, Tmem196, Trappc14, Trim3, Trpv6,
Tsg101, Ttc8, Ulk1, Usp46, Uxs1, Vldlr, Vsx1, Wasf1, Zbtb4, Zbtb9, Zdhhc1, Zfp367, Zfp707

Predicted targets, score 90 to 100 (96):
- Aak1 (AP2 associated kinase 1)
- Acer2 (alkaline ceramidase 2)
- Arhgap12 (Rho GTPase activating protein 12)
- Armc8 (armadillo repeat containing 8)
- Atg16l1 (autophagy related 16-like 1)
- Bcl11b (BCL11 transcription factor B)
- Brms1l (BRMS1 like transcriptional repressor)
- Btg3 (BTG anti-proliferation factor 3)
- C1h6orf120 (similar to human chromosome 6 open reading frame 120)
- Capn15 (calpain 15)
- Caps2 (calcyphosine 2)
- Casp8 (caspase 8)
- Ccng2 (cyclin G2)
- Cd69 (Cd69 molecule)
- Cep97 (centrosomal protein 97)
- Cercam (cerebral endothelial cell adhesion molecule)
- Chd5 (chromodomain helicase DNA binding protein 5)
- Clock (clock circadian regulator)
- Cmpk1 (cytidine/uridine monophosphate kinase 1)
- Ddhd1 (DDHD domain containing 1)
- Dennd10 (DENN domain containing 10)
- Dync1li2 (dynein, cytoplasmic 1 light intermediate chain 2)
- Entpd7 (ectonucleoside triphosphate diphosphohydrolase 7)
- Epha4 (Eph receptor A4)
- Ezh1 (enhancer of zeste 1 polycomb repressive complex 2 subunit)
- F3 (coagulation factor III, tissue factor)
- Fam221a (family with sequence similarity 221, member A)
- Fbxl5 (F-box and leucine-rich repeat protein 5)
- Fbxo48 (F-box protein 48)
- Fcho2 (FCH and mu domain containing endocytic adaptor 2)
- Frmd6 (FERM domain containing 6)
- Fyco1 (FYVE and coiled-coil domain autophagy adaptor 1)
- Gon4l (gon-4 like)
- Gpr137c (G protein-coupled receptor 137C)
- Gpr63 (G protein-coupled receptor 63)
- Hbp1 (HMG-box transcription factor 1)
- Kif23 (kinesin family member 23)
- Klf11 (KLF transcription factor 11)
- Laptm4a (lysosomal protein transmembrane 4 alpha)
- Ldlrap1 (low density lipoprotein receptor adaptor protein 1)
- Lima1 (LIM domain and actin binding 1)
- Limk1 (LIM domain kinase 1)
- Lpgat1 (lysophosphatidylglycerol acyltransferase 1)
- Map3k14 (mitogen-activated protein kinase kinase kinase 14)
- Map3k8 (mitogen-activated protein kinase kinase kinase 8)
- Marchf8 (membrane associated ring-CH-type finger 8)
- Mastl (microtubule associated serine/threonine kinase-like)
- Nagk (N-acetylglucosamine kinase)
- Nedd4l (NEDD4 like E3 ubiquitin protein ligase)
- Neurog1 (neurogenin 1)
- Nkiras1 (NFKB inhibitor interacting Ras-like 1)
- Npas2 (neuronal PAS domain protein 2)
- Nup35 (nucleoporin 35)
- Ogfod2 (2-oxoglutarate and iron-dependent oxygenase domain containing 2)
- Pkd2 (polycystin 2, transient receptor potential cation channel)
- Plekha3 (pleckstrin homology domain containing A3)
- Prr15 (proline rich 15)
- Prrg1 (proline rich and Gla domain 1)
- Pthlh (parathyroid hormone-like hormone)
- Ptpn4 (protein tyrosine phosphatase, non-receptor type 4)
- Pxk (PX domain containing serine/threonine kinase like)
- Rab22a (RAB22A, member RAS oncogene family)
- Rasd1 (ras related dexamethasone induced 1)
- Rasl11b (RAS-like family 11 member B)
- Retreg3 (reticulophagy regulator family member 3)
- Sall3 (spalt-like transcription factor 3)
- Sfmbt1 (Scm-like with four mbt domains 1)
- Slc24a2 (solute carrier family 24 member 2)
- Slc40a1 (solute carrier family 40 member 1)
- Slc6a5 (solute carrier family 6 member 5)
- Snx8 (sorting nexin 8)
- Sos1 (SOS Ras/Rac guanine nucleotide exchange factor 1)
- Sqstm1 (sequestosome 1)
- St6galnac6 (ST6 N-acetylgalactosaminide alpha-2,6-sialyltransferase 6)
- Stk17b (serine/threonine kinase 17b)
- Stx6 (syntaxin 6)
- Tmcc3 (transmembrane and coiled-coil domain family 3)
- Tmem127 (transmembrane protein 127)
- Tnfrsf21 (TNF receptor superfamily member 21)
- Topors (TOP1 binding arginine/serine rich protein, E3 ubiquitin ligase)
- Tph1 (tryptophan hydroxylase 1)
- Trip10 (thyroid hormone receptor interactor 10)
- Txnip (thioredoxin interacting protein)
- Uri1 (URI1, prefoldin-like chaperone)
- Usp24 (ubiquitin specific peptidase 24)
- Usp3 (ubiquitin specific peptidase 3)
- Usp32 (ubiquitin specific peptidase 32)
- Vangl1 (VANGL planar cell polarity protein 1)
- Wdr37 (WD repeat domain 37)
- Xrn1 (5'-3' exoribonuclease 1)
- Zfp148 (zinc finger protein 148)
- Zfp512b (zinc finger protein 512B)
- Zfp9 (zinc finger protein 9)
- Zfp91 (zinc finger protein 91)
- Zfyve26 (zinc finger FYVE-type containing 26)
- Zfyve9 (zinc finger FYVE-type containing 9)
